Relations of Homo sapiens ZNF583 in MSigDB transcription factor motif sets, through Pathway Commons

ZNF583 has its expression controlled by LEF1.